HOXB8 (homeobox B8)
Homo sapiens, ChEA3 tissue library, osteoblast

Content: genes co-expressed with the factor in samples of this tissue

Co-expressed genes (300):
HOXB6, WT1, NGFR, RP1-302G2.5, TAC3, MYL2, L1CAM, MYL1, HOXB5, VGLL2, SHD, IRS4, MEPE, MYOD1, CYP4F32P, GAGE12C, GAGE12D, LA16C-349E11.1, MAGEB2, PPP1R26P3, RP1-66C13.4, RP11-408E5.4, RPL7P3, TRIM51BP, UNCX,
AC006548.26, AC073464.11, AP000362.1, CASP1P1, CH17-60O17.1, CH17-60O17.4, CTD-2272G21.1, CTD-2526L21.2, CTD-2587H24.4, CTD-2651B20.2, DUX4L10, DUX4L11, DUX4L14, DUX4L15, ENSAP3, FAM8A3P, FGFR1OP2P1, GKN3P, HBZ, HMGB1P29, IGHV3-42, IGHV3-79, IGLV3-29, IGLV7-46, KRTAP8-2P,
MGAT2P1, MRPL50P1, MTCO2P4, MYCLP2, NCOR1P3, OR8S21P, PPP1R2P5, RP11-1149M3.2, RP11-130N24.2, RP11-16F15.4, RP11-179A10.3, RP11-197B12.1, RP11-294C11.11, RP11-294C11.3, RP11-300I6.5, RP11-366M4.14, RP11-432M8.19, RP11-544M22.3, RP11-636N17.1, RP11-983G14.2, RP4-607J2.1, RPP40P2, SSR1P2, TRBV12-2, TRIM43CP,
UGT1A5, USP17L12, USP17L21, VDAC1P12, VN1R91P, GATA5, RP6-24A23.6, MYF5, F13A1, OR10R3P, POU4F1, PAX7, GPR179, ELAVL2, KCNH2, TNNI1, RP11-320N7.1, CHRND, RAPSN, SBK2, ACTC1, C6orf15, AC006022.4, AF238380.8, FAM166AP1,
FGF4, FIGLA, IL6RP1, MS4A13, OR7E83P, RP11-230C9.1, RP5-1100H13.3, RP5-831C21.1, SPIC, TRIM49D1, YY1P1, HOXB9, OR2W3, MYMK, NCAPGP2, MYH7, MSTN, XAGE1A, LBX1, ASB5, BEND4, GABRA3, BECN2, UTF1, ADGRA1,
NPY5R, AVPR2, FNDC5, NKX2-1, SMYD1, ALPK3, BPIFA1, MYOG, WNT3A, CDH15, CIR1P2, MNX1, MYBPC1, CAMKV, PAGE2, NKX2-4, SOX8, FLT4, CHRNA1, NOP56P2, DUSP9, PRRT4, UTS2R, EPHA7, KCNQ2,
MAGEB6, PRAME, CDX2, KLHL41, LHX6, MYL11, SFRP5, TNNT2, HOXB3, SOX21, SGCA, MMP9, CKM, FOXD3, ACTA1, CAV3, MYO18B, CT45A10, RP11-775A1.2, HS3ST5, KLK8, XIRP2, RP11-723C11.2, FITM1, DUSP13B,
SAGE1, NRAP, GZMB, PRR35, TNFRSF13C, NNAT, CBFA2T3, SP9, MB, TNNC1, IGFBPL1, DUX4L13, GH2, IGHVII-65-1, MYBPH, ARPP21, HMX1, NES, MAPK15, TCF15, AMH, MGAT5B, GALNT13, PITX3, JPH1,
ACTB, FGFR4, RASGRF1, GATA4, MAGEA2, KLHL40, MAGEA1, MYO3A, CHRNG, PAGE5, TP73, FXYD6, HOOK1, ELMOD1, GATM, TRIM58, MYF6, OLIG2, VASH2, ARHGAP4, MUSK, NKX3-2, MEGF10, PRF1, TRGV2,
RBFOX1, AC079987.2, RP13-26D14.2, RP11-551L14.8, FAM163B, EN2, CHRNA4, MAGEA4, BMP7, LAD1, TNNT3, GABRQ, LRRC17, HOXB4, RP1-85D24.1, CHRNB1, MPO, ILF3, MATK, LYPD6, MYCL, SFTA3, OR2T8, NKAIN4, LTK,
KCNJ4, MEIOB, DLL1, HAND1, DOK7, PRDM13, LIN28B, QRFPR, LHX1, COX6A2, ARHGAP40, TBX20, SMPX, TIE1, WNK2, NKX1-2, TMEM229A, VAMP8, GBX1, CA2, VSIG2, IGKV1OR-2, GPC2, FOLR1, PIK3AP1,
HOXB7, FRMPD1, CTD-2318O12.1, BHLHE23, CARD18, GRPEL2P3, IGHV7-81, IGLC3, NUP210P1, OR2AT2P, OR7E163P, RP11-169D4.4, RP11-273P3.1, RP11-63E5.1, RPL23AP28, CRPP1, RP11-641A6.8, SCGB1C1, TRDV2, ACTN2, TRIM55, RP11-415I12.2, HBB, ADM5, BCAN
